Organism: Homo sapiens
Source: Harmonizome dataset HPO Gene-Disease Associations
Set type: phenotype
Association: gene-phenotype associations by mapping disease genes to disease phenotypes
Measurement: association by data aggregation

Genes (8):
SOD1, ASAH1, IGHMBP2, TFG, SETX, SMN1, VRK1, UBA1

Gene list: degeneration of anterior horn cells
Link: http://compbio.charite.de/hpoweb/showterm?id=HP:0002398
